microRNA set: SYPL1
Species: Homo sapiens
Database: miEAA, NPInter mature

microRNAs (141):
- hsa-miR-100-3p
- hsa-miR-103a-2-5p
- hsa-miR-1206
- hsa-miR-124-3p
- hsa-miR-1252-5p
- hsa-miR-1257
- hsa-miR-1258
- hsa-miR-125b-1-3p
- hsa-miR-126-3p
- hsa-miR-1279
- hsa-miR-1284
- hsa-miR-1305
- hsa-miR-138-1-3p
- hsa-miR-138-2-3p
- hsa-miR-142-3p
- hsa-miR-144-3p
- hsa-miR-145-3p
- hsa-miR-146a-3p
- hsa-miR-147a
- hsa-miR-150-3p
- hsa-miR-153-3p
- hsa-miR-155-3p
- hsa-miR-16-2-3p
- hsa-miR-181a-3p
- hsa-miR-181b-5p
- hsa-miR-181c-3p
- hsa-miR-181d-5p
- hsa-miR-182-3p
- hsa-miR-184
- hsa-miR-188-3p
- hsa-miR-195-3p
- hsa-miR-196a-3p
- hsa-miR-199a-3p
- hsa-miR-199b-3p
- hsa-miR-19a-3p
- hsa-miR-19b-1-5p
- hsa-miR-200a-3p
- hsa-miR-200b-3p
- hsa-miR-204-5p
- hsa-miR-205-3p
- hsa-miR-211-5p
- hsa-miR-2116-3p
- hsa-miR-212-3p
- hsa-miR-218-1-3p
- hsa-miR-218-2-3p
- hsa-miR-223-3p
- hsa-miR-25-3p
- hsa-miR-3065-3p
- hsa-miR-3120-3p
- hsa-miR-3123
- hsa-miR-3144-3p
- hsa-miR-3148
- hsa-miR-3149
- hsa-miR-32-3p
- hsa-miR-323a-3p
- hsa-miR-330-3p
- hsa-miR-331-3p
- hsa-miR-335-3p
- hsa-miR-338-3p
- hsa-miR-340-3p
- hsa-miR-34c-3p
- hsa-miR-363-3p
- hsa-miR-365a-3p
- hsa-miR-365b-3p
- hsa-miR-367-3p
- hsa-miR-369-3p
- hsa-miR-371a-3p
- hsa-miR-373-3p
- hsa-miR-374a-3p
- hsa-miR-374b-3p
- hsa-miR-376a-3p
- hsa-miR-376b-3p
- hsa-miR-409-3p
- hsa-miR-4251
- hsa-miR-4261
- hsa-miR-4262
- hsa-miR-4272
- hsa-miR-4280
- hsa-miR-4282
- hsa-miR-4287
- hsa-miR-4302
- hsa-miR-4319
- hsa-miR-4325
- hsa-miR-433-3p
- hsa-miR-450b-3p
- hsa-miR-466
- hsa-miR-483-3p
- hsa-miR-485-3p
- hsa-miR-486-3p
- hsa-miR-494-3p
- hsa-miR-497-3p
- hsa-miR-501-3p
- hsa-miR-505-3p
- hsa-miR-506-3p
- hsa-miR-509-3p
- hsa-miR-513a-3p
- hsa-miR-513b-5p
- hsa-miR-513c-5p
- hsa-miR-514b-3p
- hsa-miR-518a-3p
- hsa-miR-522-3p
- hsa-miR-527
- hsa-miR-543
- hsa-miR-548b-3p
- hsa-miR-548c-3p
- hsa-miR-548p
- hsa-miR-576-3p
- hsa-miR-578
- hsa-miR-579-3p
- hsa-miR-580-3p
- hsa-miR-582-3p
- hsa-miR-584-5p
- hsa-miR-590-3p
- hsa-miR-592
- hsa-miR-605-5p
- hsa-miR-606
- hsa-miR-607
- hsa-miR-615-3p
- hsa-miR-616-3p
- hsa-miR-624-3p
- hsa-miR-629-3p
- hsa-miR-642a-5p
- hsa-miR-643
- hsa-miR-648
- hsa-miR-659-3p
- hsa-miR-664a-3p
- hsa-miR-670-3p
- hsa-miR-671-3p
- hsa-miR-7-1-3p
- hsa-miR-7-2-3p
- hsa-miR-744-3p
- hsa-miR-758-3p
- hsa-miR-875-3p
- hsa-miR-885-3p
- hsa-miR-888-3p
- hsa-miR-891b
- hsa-miR-921
- hsa-miR-92a-1-5p
- hsa-miR-92b-3p
- hsa-miR-944
- hsa-miR-96-3p
